# NONHSAG030823

Organism: Homo sapiens
Source: miEAA, NPInter mature

microRNAs (7):
hsa-miR-152-3p, hsa-miR-328-3p, hsa-miR-375-3p, hsa-miR-520f-3p, hsa-miR-532-3p, hsa-miR-199a-5p, hsa-miR-199b-5p
